positive regulation of feeding behavior
Sus scrofa, Gene Ontology annotations

Any process that activates or increases the frequency, rate or extent of feeding behavior.

Identifier: GO:2000253
Synonyms: positive regulation of behavioral response to food; positive regulation of behavioural response to food; positive regulation of feeding behaviour
Parent terms: is a positive regulation of behavior; is a regulation of feeding behavior
Regulates: positively regulates feeding behavior
Aspect: biological process
Evidence codes: IBA biological aspect of ancestor; IEA electronic annotation

Genes annotated directly (2):
- CFAP20 (cilia and flagella associated protein 20): involved in, IEA
- AGRP (agouti related neuropeptide): involved in, IBA
